Organism: Macaca mulatta
Source: Gene Ontology annotations
Aspect: biological process
Evidence codes: IBA biological aspect of ancestor; IEA electronic annotation

Genes annotated directly (1):
- NTRK1 (neurotrophic receptor tyrosine kinase 1): involved in, IEA; IBA

Genes annotated directly: involved in, IBA (5):
- NTF3 (neurotrophin 3)
- KIDINS220 (kinase D interacting substrate 220)
- A0A1D5QE29
- BDNF (brain derived neurotrophic factor)
- NTF4 (neurotrophin 4)

GO term: nerve growth factor signaling pathway
The series of molecular signals initiated by nerve growth factor (NGF) binding to its receptor on the surface of a target cell, and ending with the regulation of a downstream cellular process, e.g. transcription.
Identifier: GO:0038180
Synonyms: nerve growth factor signalling pathway; NGF signaling pathway
Parent terms: is a neurotrophin signaling pathway; part of cellular response to nerve growth factor stimulus
